Gene set: Abnormal Cochlear Inner Hair Cell Physiology MP:0004433
Species: Mus musculus
Database: Enrichr library MGI Mammalian Phenotype Level 4 2024
Set type: genes associated with a phenotype
Resource: http://www.informatics.jax.org/

Genes (12):
- Bsn (bassoon)
- Cacna1d (calcium channel, voltage-dependent, L type, alpha 1D subunit)
- Chrna9 (cholinergic receptor, nicotinic, alpha polypeptide 9)
- Clrn1 (clarin 1)
- Hpn (hepsin)
- Kcnma1 (potassium large conductance calcium-activated channel, subfamily M, alpha member 1)
- Myo15a (myosin XVA)
- Nptn (neuroplastin)
- Otof (otoferlin)
- Pax8 (paired box 8)
- Slc17a8 (solute carrier family 17 (sodium-dependent inorganic phosphate cotransporter), member 8)
- Thrb (thyroid hormone receptor beta)
